Organism: Homo sapiens
Source: Harmonizome dataset GeneSigDB Published Gene Signatures
Set type: PubMedID
Association: gene-PubMedID associations by PubMedID of publication reporting gene signature
Measurement: association by data aggregation

Genes (45):
ART4, CCND1, COL1A1, COL3A1, COL4A1, COL4A2, COL5A2, COL9A2, CRMP1, DDB2, EDNRA, EFNB2, ERCC3, FDXR, FN1, GPM6B, HEPH, HSD17B6, HTR2B, IGF2, IGSF3, ITM2C, LOXL2, LTBP2, MEST,
MFAP2, MMP11, NAV2, PDE8B, PLAAT1, PLP1, PRKCB, SATB2, SOX4, SPCS3, STARD13, SULF1, TFAP2C, TGOLN2, TMSB15A, TRPS1, TYMS, UBR2, ZFYVE9, ZMAT3

Set: 15940248-Table2
Study: PMID:15940248
Link: http://genesigdb.org/genesigdb/signaturedetail.jsp?signatureId=15940248-Table2
